Diabetic Cardiomyopathies
Homo sapiens, Harmonizome dataset CTD Gene-Disease Associations

Link: http://ctdbase.org/detail.go?type=disease&acc=MESH:D058065
Set type: disease
Association: gene-disease associations by manual literature curation
Measurement: association by literature curation

Genes (66):
APOA1, RYR2, ATP2A2, SPP1, INS, AGTR2, TNF, KLK1, IGF1, SLC25A4, TGFB1, CASP3, BCL2, RELA, GSR, BAX, COL1A1, CASP9, AGT, COL3A1, MMP2, IL6, VEGFA, NOS2, BCL2L1,
MYH7, NOX4, CYCS, G6PD, MMP9, INSR, NPPA, PPARG, EDN1, MPO, HSPB1, ACTA2, CAT, DLD, NOS3, NPPB, SOD2, KEAP1, IRS1, FN1, AKT1, MYC, GPT, CPT1A, SOD1,
ICAM1, CCL2, CYP2E1, NFE2L2, HSPA5, SERPINH1, CYP4A11, NFKBIA, IL2, TP53, HMOX1, PPARGC1A, FOXO3, NDUFV2, ATP5PO, G6PC1
